Organism: Homo sapiens
Source: DSigDB
Evidence: PubChem bioassay activity

Targets (5):
- ESR1 (estrogen receptor 1): Potency 2.9849 uM; Ratio Potency (uM) 5.15221 uM; Potency 6.007 uM
- TDP1 (tyrosyl-DNA phosphodiesterase 1): Potency 0.2114 uM; Potency 0.2371 uM
- NR3C1 (nuclear receptor subfamily 3 group C member 1): Ratio Potency (uM) 0.317582 uM
- CYP19A1 (cytochrome P450 family 19 subfamily A member 1): Potency 2.6603 uM
- AR (androgen receptor): Potency 0.0952 uM; Ratio Potency (uM) 0.134481 uM; AR Potency (uM) 0.167855 uM; Potency 0.1679 uM

Compound: Aclacinon
